Organism: Homo sapiens
Source: Harmonizome dataset GDSC Cell Line Gene Expression Profiles
Set type: cell line
Association: gene-cell line associations by differential expression of gene across cell lines
Measurement: gene expression by microarray

High expression (302):
PSEN2, VPS33B, PLAA, FAHD2A, SUOX, TRMU, DCT, RPL23AP7, SLC25A11, SLC25A13, IPO13, MRPL35, ADIPOR2, CIAO1, SLC5A4, MITF, CAPN3, KIF3C, POMGNT1, CDR2L, GGCX, ATOX1, MDH1, SDHB, TMEM51,
TTTY2, TXN2, PPARGC1A, MLANA, PHACTR1, ACTG2, ZMAT5, CDK2, UQCRQ, MCF2L, OR7A5, PDK2, NDUFB11, RAB5B, C1QBP, RHOQ, COPS7A, KIAA0319L, CLUH, SYNGR1, AHCYL1, TMEM53, NDUFA2, ARHGAP28, TYRP1,
PBRM1, ELSPBP1, APOLD1, ATP4B, RRAGA, SCARB1, ATP10A, FASTK, MAP3K10, PAEP, GSTO1, MTIF2, CAPG, CDK5, ITPKB, PARL, ATP6V1F, ACSL3, SLC6A12, SLC45A2, TRPM8, SAMM50, VAMP5, M6PR, PPT2,
ABCD1, ST3GAL5, EN2, PLAAT1, CSRP2, CASP9, CTNS, ACSBG1, FOSL2, CDK16, GPR143, CAP2, PTCD3, OPA1, PLA2G6, TDRD3, OR7E156P, EEF1G, GNLY, TACO1, SCO2, PARVB, UQCRC1, XPNPEP1, SNCA,
MKNK1, SPAG7, TKTL1, GPN2, CS, PMEL, NDUFS3, MOB3B, FBXO7, POLR2F, CDC16, ATP6V0B, TRPM1, UBE3B, ARFIP2, LPIN1, TUFM, SLC7A4, ABCG5, BACE2, PRKAG1, AURKC, SUCLG1, BCAS3, HDDC2,
SOX10, FASTKD1, CEACAM1, IFT74, TULP3, PSMA7, TWNK, ATP5F1B, KLHL9, ENPP1, COX7B, TRIM62, TTLL4, PHC2, NR4A3, SEMA6A, MBL2, SLC25A4, TRIM2, PACSIN2, GATB, MDH2, TFAP2A, UBQLN3, RAB32,
OSBPL1A, IGF1, IL12RB2, ADGRG1, CLCN7, LRRC23, ABHD10, MINAR1, RAB27A, DSTYK, UQCR10, COX7C, PPM1H, HSPB2, AKR7A2, OR7C2, MYLIP, NIPSNAP1, BFAR, IDH3B, DEXI, TNFRSF14, IGSF3, INPP4B, CINP,
OGDH, SEMA5A, EDNRB, PGM1, OMP, GALNT2, PLEKHO2, FOCAD, NRIP3, OCA2, NDUFB2, ATP13A2, KIN, ACACB, STOML1, PEX6, NDUFA9, ATP5MC3, PAFAH2, TRPV2, IMMT, MPV17, TECPR2, PCLO, AFG3L2,
PMP22, DDT, LIPE, ST7, HERC1, PKNOX2, BFSP2, ST3GAL4, MRPL46, SLC19A2, SH3TC1, GEMIN6, UQCRFS1, TESK2, TGFBRAP1, MOXD1, UBA1, LONRF1, ARF3, SCN11A, GMPR, ACO2, QPCT, MXI1, HAS2,
TARBP2, SLC39A6, ITGB1BP1, COX10, EIF3I, PLEKHA5, ACTR1A, BIN3, GYPC, WDR46, MED8, COX6A1, DIP, USP9X, NUP93, SLC17A5, HNF4A, EIF2B5, GNPTAB, TCTA, LMF2, DENND4C, MAP6D1, PPP1R10, MICAL1,
ABCB8, VPS13D, ROPN1B, CERT1, MYOZ2, TBC1D16, NANS, RAB35, SDC3, MRPL23, ATP8A2, MRPS11, SS18L1, HHAT, CCL18, ONECUT1, MYOG, SEPTIN4, FOXM1, UBL3, PDCD11, GK3, PDE4B, SLC16A6, TMEM147,
HCG4, CDK2AP1, RPS6KA2, SLC1A4, HAUS6, FKBP11, PDE6D, GSN, NDUFC1, CHRNA1, AK2, BIRC7, SEMA4C, AP1S2, GYG2, ADSL, DPP8, RXYLT1, ACP5, RAB1A, CST2, POU3F4, MYO9B, MMP14, COX5B,
TMEM115, CLDN14

Low expression (168):
NOCT, CEBPG, HMGN1, ALG13, PRKAR1A, SLC35E2A, TLK1, PKNOX1, HIVEP1, CDH10, ACTG1, SGF29, VOPP1, MELK, CORO2A, ELF4, WDR4, E2F8, JMJD1C, TSC1, RPS6KB1, UBE2A, WDR44, NFYB, SMAD1,
ANKRD26, CTSO, EXOC4, HS3ST1, POLR1G, HACD2, DIAPH2-AS1, ZDHHC13, KIAA0087, TAF15, HTATSF1, RBMX, CREBBP, CALB1, CTDSP2, MORC3, CPSF6, ERCC2, RBM4B, LLGL1, ZBTB39, FCHSD2, CIB2, DONSON, ABCA11P,
U2AF1, CDK9, DIDO1, GPR21, BTAF1, INTS7, AMMECR1, THOC2, NLGN4Y, TNFRSF17, FMR1, RNF138, CRYZL1, ADAM19, HDAC7, BUB3, SAMHD1, ARID4B, RARB, CEP135, SFRP4, KCNIP2, ZNF442, TFAP4, CDC7,
TPBG, RSF1, DYRK1A, MARCHF8, GET1, EPB41L4B, STAG1, CCNG2, KMT5B, H3-3B, SNED1, SEPHS1, KMO, VBP1, MCUB, MTMR12, KDM2A, EIF5B, GLYR1, RBM39, SPTLC1, EVL, FBXW4P1, RBM34, HNRNPH3,
SIAH1, SIRT1, TACR3, KPNA4, RBBP6, LAIR1, TRANK1, MEX3D, BCLAF1, OR2W1, IDE, ISG15, TBX19, TMOD3, EXOSC8, SETX, H1-2, PALS2, GOLGA8A, UBQLN2, WEE1, PCNT, ZNF177, ZNF214, CHIC2,
NXT2, ZBTB5, MAPK14, PHF7, MAP3K2, SUPT20H, DLG3, ZNF12, RRP1B, CITED2, USP1, MTERF4, FUBP1, GPR39, YPEL1, STK38, GPT, CAMK2G, APPL1, PITPNC1, NOL8, NOL11, ING2, PDLIM1, PHF14,
TAT, CDKN2D, CYP1A2, MRTFB, PEX13, H2AC11, CTBP1, RBM12, RBMS2, CYP3A5, KLF10, PRPF19, CHST15, ELF2, DSCAM, ANKRD36B, ZER1, ATAD2

Set: IGR-1
